Signature: Lung_Ichikawa05_425genes
Species: Homo sapiens
Database: GeneSigDB
Description: Supplemental Table S2. Complete List of TTSS Dependent Host Responses
Tissue: Lung
Study organism: Human
Platform: affy_HG-U95Av2
Source paper: PMID 16207250, TableS21

Genes (211):
ABCC5, ACTN1, ADH5, ADM, ADORA2A, ADRM1, AHNAK, AIF1, AKT1, AMBP, ANP32A, ANXA13, AP2B1, AREG, ASNS, ATF3, ATP5F1D, B4GALT5, BAX, BBC3, BCL2, BCL2A1, BFSP2, BIRC3, BPGM,
BTG3, C4B, CACYBP, CBFA2T3, CBX1, CCL5, CCNB1, CD34, CDC42, CEACAM5, CEACAM6, CEP170B, CETN2, CIRBP, CKS2, CLTB, CNTN1, COG8, COQ7, CSF2, CSF3, CX3CL1, CXCL5, CXCL8, CYP1B1,
CYP4A11, CYP4F12, DDC, DENND2B, DKK1, DUSP1, DUSP10, DUSP8, EEF1A1, EFNA1, EIF2S3, EMP3, EPHX1, ERBB3, EWSR1, FAAH, FARP2, FAT2, FGB, FGG, FN1, FOS, FUS, G0S2, GABPB1,
GCH1, GDI1, GDI2, GEM, GFPT2, GLUD2, GMDS, GNS, GPR68, GYPE, HGD, HIF1A, ICAM1, ICAM4, ID1, ID2, IER3, IFNGR1, IFNGR2, IL11, IL1B, IL4, IL6, IRF1, IRS1,
ISG20, JAG1, JUN, JUNB, JUND, LAMB3, LCN2, LMNB1, LRP3, LSM4, LTA, MAP2K3, MAP3K14, MAP3K8, MARF1, MDK, MEF2B, MRPS12, MSC, MUC5AC, MUC5B, MVD, MYOG, MYOM1, MYRF,
NAB1, NFIX, NFKB1, NFKB2, NFKBIE, NINJ1, NOTCH3, NPAS2, NPM1P14, NPTX1, NR1H2, NR4A1, NR4A2, NR4A3, NRDC, NRG1, PDE4B, PDE4D, PHLDA1, PLAUR, PLD3, PLPP3, PMAIP1, POLD1, POM121,
PPID, PPP1R15A, PPP5C, PQBP1, PRODH, PRSS22, PSEN1, PSMD3, PTGS2, PTMS, RAB9A, RALY, RARRES1, RELB, RHOBTB1, RND1, RRAS, RRBP1, S100A3, S100P, SDC4, SELENBP1, SERPINE1, SF3A2, SFTPC,
SHB, SLC25A10, SLC7A7, SNPH, SOD3, SQSTM1, SSB, STAT5A, STC1, STX11, TFF1, TFRC, TGFBR2, TK1, TLE5, TLN1, TM4SF4, TNFAIP2, TNFAIP3, TNFAIP6, TNFRSF10B, TNFRSF6B, TNIP1, TOMM40, TOP3B,
TRIM16, TRIP10, TXNRD2, UBE2M, UGCG, USP10, VTN, WAS, ZFP36, ZFP36L2, ZNF217
